# Sec6/8 exocyst complex

Organism: Homo sapiens
Source: Harmonizome dataset CORUM Protein Complexes
Set type: protein complex
Association: protein-protein complex associations from curated complexes
Measurement: association by literature curation

Genes (8):
EXOC5 EXOC6 EXOC7 EXOC2 EXOC8 EXOC1 EXOC3 EXOC4

Link: http://mips.helmholtz-muenchen.de/genre/proj/corum/complexdetails.html?id=89
